mechanosensory behavior
Danio rerio, Gene Ontology annotations

Behavior that is dependent upon the sensation of a mechanical stimulus.

Identifier: GO:0007638
Synonyms: behavioral response to mechanical stimulus; behavioural response to mechanical stimulus; mechanosensory behaviour
Parent terms: is a behavior; part of response to mechanical stimulus
Child terms with annotated genes: auditory behavior (4)
Aspect: biological process
Evidence codes: IMP mutant phenotype

Genes annotated directly (3):
- scn8aa (sodium channel, voltage gated, type VIII, alpha subunit a): acts upstream of or within, IMP PMID:20225246
- cib2 (calcium and integrin binding family member 2): acts upstream of or within, IMP PMID:23023331
- pkd2l1 (polycystic kidney disease 2-like 1): acts upstream of or within, IMP PMID:26946992

Further genes annotated to more specific terms (4):
- chd7 (chromodomain helicase DNA binding protein 7)
- med11 (mediator complex subunit 11)
- myo7aa (myosin VIIAa)
- tomt (transmembrane O-methyltransferase)
